Organism: Xenopus tropicalis
Source: Alliance of Genome Resources disease annotations
Further genes annotated only to more specific terms: 321
Evidence codes: IEA electronic annotation

Associated genes (1):
- trmu (tRNA mitochondrial 2-thiouridylase): implicated via orthology, IEA based on trmu (Dre)

Disease: inner ear disease
An auditory system disease that is located in the part of the ear that contains organs of the senses of hearing and equilibrium.
Identifier: DOID:2952
Synonyms: inner ear diseases; Labyrinth Disease; labyrinth diseases; labyrinthine disease
Parent terms: is a auditory system disease
Child terms with annotated genes: sensorineural hearing loss (306); otosclerosis (8); vestibular disease (19); otitis interna (1); cochlear disease (7)
